microRNA set: cell projection morphogenesis
Species: Mus musculus
Database: miEAA, miRPathDB GO Biological process mature

microRNAs (3):
- mmu-miR-142a-5p
- mmu-miR-1949
- mmu-miR-27a-5p
